Organism: Homo sapiens
Source: Harmonizome dataset GeneRIF Biological Term Annotations
Set type: biological term
Association: gene-biological term associations from literature-supported statements describing functions of genes
Measurement: association by literature curation

Genes (7):
BCL2, IL6, MIR126, MIR365A, NFKB1, NKX2-1, SP1

Gene list: mir365
